HuBMAP ASCT+B Augmented with RNA-seq Coexpression
Organism: Homo sapiens
Source: Harmonizome
Anatomical structure and cell type biomarker annotations from the HuBMAP ASCT+B tables, augmented with RNA-seq coexpression data from ARCHS4

ST18 (Brain_CT2_DG 203)
DRD2 (Brain_CT2_MSN 221)
CD19, KRT20 (Palatine tonsil_CT1_B cell)
ENG, NT5E, THY1 (Fallopian tube_CT2_fibroblast-mesenchymal cell)
DBH, S100B, TH, UCHL1 (Spleen_CT1_Catecholaminergic Neuron)
THBD (Liver_CT1_Conventional DC 1)
EBF2, EBF3 (Brain_CT2_Splat 341)
CBLN2, POU4F1 (Brain_CT2_Splat 375)
PTGDR2 (Large intestine_CT1_eosinophil)
DCLK1, POU2F3, PTGS1, TRPM5 (Large intestine_CT1_tuft cell)
COL10A1, IBSP, SPP1 (Knee_CT2_Hypertrophic Chondrocyte)
EBF1, EBF3, TCF7L2 (Brain_CT2_Splat 368)
NPPC, NPSR1 (Brain_CT2_Midi 438)
ENO2 (Peripheral nervous system_CT1_neuron)
CXCL14, EYA2, PTPRQ, RXFP1 (Brain_CT2_EMSN 226)
GATA3 (Brain_CT2_Splat 356)
CDH11, COL3A1, IGFBP5, POSTN, SULF1 (Brain_CT2_DLCT6b 112)
FGF10, LHX6 (Brain_CT2_Splat 392)
CMTM8 (Brain_CT2_DLIT 143)
DEFA5, LYZ (Small intestine_CT1_Paneth)
CD274, NCAM1, S100B, SOX10, UCHL1 (Large intestine_CT1_nerve)
CXCL14, FOXP2, ISL1 (Brain_CT2_MSN 219)
OTP, SIM1 (Brain_CT2_Splat 414)
GATA3, TRHDE (Brain_CT2_Splat 355)
NPFFR2, TACR3, WDR86 (Brain_CT2_Amex 158)
CCN2, CXCL14, PCDH18 (Brain_CT2_CGE 284)
PRSS12, SEMA3C (Brain_CT2_Midi 439)
EMX2, LEF1, TFAP2B (Brain_CT2_Splat 357)
MARCHF11, PTPRK, SCGN (Brain_CT2_CBI 306)
CCN2, PLA2G4A (Brain_CT2_DLCT6b 103)
